Organism: Xenopus laevis
Source: Alliance of Genome Resources disease annotations
Evidence codes: IEA electronic annotation

Associated genes (2):
- myl2.L (myosin light chain 2 L homeolog): implicated via orthology, IEA based on MYL2 (Hsa)
- myl2.S (myosin light chain 2 S homeolog): implicated via orthology, IEA based on MYL2 (Hsa)

Disease: hypertrophic cardiomyopathy 10
A familial hypertrophic cardiomyopathy that has material basis in mutation in the MYL2 gene.
Identifier: DOID:0110316
Synonyms: Cardiomyopathy, Hypertrophic, Mid-Left Ventricular Chamber Type, 2; CMH10; familial hypertrophic cardiomyopathy 10; FAMILIAL ISOLATED RESTRICTIVE CARDIOMYOPATHY
Parent terms: is a familial hypertrophic cardiomyopathy
